ras signaling pathway
Homo sapiens, Harmonizome dataset Biocarta Pathways

Link: http://cgap.nci.nih.gov/Pathways/BioCarta/h_rasPathway
Set type: pathway
Association: protein-pathway associations from curated pathways
Measurement: association by literature curation

Genes (20):
AKT1, BAD, BCL2L1, CASP9, CDC42, CHUK, FOXO4, HRAS, PDPK1, PIK3CA, PIK3R1, PLD1, RAC1, RAF1, RALA, RALBP1, RALGDS, RHOA, SOS1, VAV1
